# decreased susceptibility to graft versus host disease

Organism: Mus musculus (genes given as human orthologs)
Source: Harmonizome dataset MPO Gene-Phenotype Associations
Set type: phenotype
Association: gene-phenotype associations from phenotyping studies of knockout mice
Measurement: association by various assays depending on phenotype

less likelihood of developing clinical symptoms of anorexia, diarrhea, loss of hair, leukopenia, thrombocytopenia, growth retardation, and eventual death brought about by the a graft versus host reaction, which is an immunological attack mounted by a graft against the host because of tissue incompatibility when immunologically competent cells are transplanted to an immunologically incompetent host (Mammalian Phenotype Ontology, MP_0005673)

Genes (4):
- INPP5D (inositol polyphosphate-5-phosphatase D)
- MERTK (MER proto-oncogene, tyrosine kinase)
- TNFRSF8 (TNF receptor superfamily member 8)
- TNFSF8 (TNF superfamily member 8)

Link: http://www.informatics.jax.org/searches/Phat.cgi?id=MP:0005673
